SIRT1 (sirtuin 1)
Homo sapiens, LncTarD

Negatively regulated targets (1):
- PCSK9 (proprotein convertase subtilisin/kexin type 9): Atherosclerosis, deacetylation, cancer progression(-); PMID 34541816
